iron ion transmembrane transporter activity
Candida albicans SC5314, Gene Ontology annotations

Enables the transfer of iron (Fe) ions from one side of a membrane to the other.

Identifier: GO:0005381
Synonyms: iron cation channel activity; iron channel activity; iron transporter activity; transmembrane iron ion permease activity; transmembrane iron permease activity
Parent terms: is a transition metal ion transmembrane transporter activity
Child terms with annotated genes: ferrous iron transmembrane transporter activity (5)
Aspect: molecular function
Evidence codes: IBA biological aspect of ancestor; IEA electronic annotation; IGI genetic interaction; IMP mutant phenotype; ISS sequence or structural similarity

Genes annotated directly (5):
- MRS4 (Fe(2+) transporter): enables, IMP PMID:37432019
- FTH1 (Fth1p): enables, IEA
- CCC1 (Ccc1p): enables, IBA
- FTR2 (Ftr2p): enables, IGI with SGD:S000000947 PMID:10807578; IGI with SGD:S000000947 PMID:11782496; IEA
- FTH2 (Fth2p): enables, IEA; ISS PMID:12760852

Further genes annotated to more specific terms (1):
FTR1
